Organism: Canis lupus familiaris
Source: Gene Ontology annotations
Aspect: biological process
Evidence codes: IEA electronic annotation

Genes annotated directly (1):
- POU3F3 (POU class 3 homeobox 3): involved in, IEA

GO term: metanephric thick ascending limb development
The process whose specific outcome is the progression of the metanephric thick ascending limb over time, from its formation to the mature structure. The metanephric thick ascending limb is the last part of the metanephric loop of Henle. Its thick, mitochondria-rich epithelium characterizes the outer medulla, and is responsible for very avid active salt transport. At the macula densa, the thick ascending limb connects to the distal convoluted tubule.
Identifier: GO:0072233
Synonyms: metanephric TAL development
Parent terms: is a thick ascending limb development; is a metanephric nephron tubule development; part of metanephric distal tubule development
